# Cytochrome P450 family 4 (CYP4)

Organism: Homo sapiens
Source: HGNC gene groups

Members (38):
- CYP4F11 (cytochrome P450 family 4 subfamily F member 11)
- CYP4A43P (cytochrome P450 family 4 subfamily A member 43, pseudogene)
- CYP4F12 (cytochrome P450 family 4 subfamily F member 12)
- CYP4A26P (cytochrome P450 family 4 subfamily A member 26, pseudogene)
- CYP4A27P (cytochrome P450 family 4 subfamily A member 27, pseudogene)
- CYP4Z1 (cytochrome P450 family 4 subfamily Z member 1)
- CYP4V2 (cytochrome P450 family 4 subfamily V member 2)
- CYP4F36P (cytochrome P450 family 4 subfamily F member 36, pseudogene)
- CYP4F44P (cytochrome P450 family 4 subfamily F member 44, pseudogene)
- CYP4F32P (cytochrome P450 family 4 subfamily F member 32, pseudogene)
- CYP4F25P (cytochrome P450 family 4 subfamily F member 25, pseudogene)
- CYP4F3 (cytochrome P450 family 4 subfamily F member 3)
- CYP4F30P (cytochrome P450 family 4 subfamily F member 30, pseudogene)
- CYP4F23P (cytochrome P450 family 4 subfamily F member 23, pseudogene)
- CYP4F31P (cytochrome P450 family 4 subfamily F member 31, pseudogene)
- CYP4A11 (cytochrome P450 family 4 subfamily A member 11)
- CYP4A22 (cytochrome P450 family 4 subfamily A member 22)
- CYP4F60P (cytochrome P450 family 4 subfamily F member 60, pseudogene)
- CYP4F26P (cytochrome P450 family 4 subfamily F member 26, pseudogene)
- CYP4F10P (cytochrome P450 family 4 subfamily F member 10, pseudogene)
- CYP4F22 (cytochrome P450 family 4 subfamily F member 22)
- CYP4F59P (cytochrome P450 family 4 subfamily F member 59, pseudogene)
- CYP4F2 (cytochrome P450 family 4 subfamily F member 2)
- CYP4F24P (cytochrome P450 family 4 subfamily F member 24, pseudogene)
- CYP4B1 (cytochrome P450 family 4 subfamily B member 1)
- CYP4F29P (cytochrome P450 family 4 subfamily F member 29, pseudogene)
- CYP4F45P (cytochrome P450 family 4 subfamily F member 45, pseudogene)
- CYP4F9P (cytochrome P450 family 4 subfamily F member 9, pseudogene)
- CYP4F35P (cytochrome P450 family 4 subfamily F member 35, pseudogene)
- CYP4F33P (cytochrome P450 family 4 subfamily F member 33, pseudogene)
- CYP4Z2P (cytochrome P450 family 4 subfamily Z member 2, pseudogene)
- CYP4F62P (cytochrome P450 family 4 subfamily F member 62, pseudogene)
- CYP4F8 (cytochrome P450 family 4 subfamily F member 8)
- CYP4X1 (cytochrome P450 family 4 subfamily X member 1)
- CYP4F61P (cytochrome P450 family 4 subfamily F member 61, pseudogene)
- CYP4A44P (cytochrome P450 family 4 subfamily A member 44, pseudogene)
- CYP4F27P (cytochrome P450 family 4 subfamily F member 27, pseudogene)
- CYP4F34P (cytochrome P450 family 4 subfamily F member 34, pseudogene)

Identifier: HGNC group 1003
Parent terms: subgroup of Cytochrome P450s (CYP)
